Organism: Homo sapiens
Source: miEAA, GO Annotations indirect mature

microRNAs (92):
- hsa-let-7c-5p
- hsa-miR-1-3p
- hsa-miR-1245b-3p
- hsa-miR-125a-5p
- hsa-miR-1279
- hsa-miR-130a-5p
- hsa-miR-132-3p
- hsa-miR-142-3p
- hsa-miR-142-5p
- hsa-miR-155-5p
- hsa-miR-15a-5p
- hsa-miR-15b-5p
- hsa-miR-16-5p
- hsa-miR-195-5p
- hsa-miR-199a-3p
- hsa-miR-199b-3p
- hsa-miR-205-3p
- hsa-miR-205-5p
- hsa-miR-21-5p
- hsa-miR-2113
- hsa-miR-218-5p
- hsa-miR-222-5p
- hsa-miR-23a-3p
- hsa-miR-23b-3p
- hsa-miR-23c
- hsa-miR-302a-3p
- hsa-miR-302b-3p
- hsa-miR-302c-3p
- hsa-miR-302d-3p
- hsa-miR-302e
- hsa-miR-3129-5p
- hsa-miR-3606-3p
- hsa-miR-369-3p
- hsa-miR-372-3p
- hsa-miR-373-3p
- hsa-miR-374a-5p
- hsa-miR-374b-5p
- hsa-miR-378a-5p
- hsa-miR-4282
- hsa-miR-4330
- hsa-miR-4433a-3p
- hsa-miR-4639-5p
- hsa-miR-4695-3p
- hsa-miR-4768-3p
- hsa-miR-499a-3p
- hsa-miR-499b-3p
- hsa-miR-5010-3p
- hsa-miR-513a-3p
- hsa-miR-513c-3p
- hsa-miR-5197-3p
- hsa-miR-519a-3p
- hsa-miR-519b-3p
- hsa-miR-519c-3p
- hsa-miR-520a-3p
- hsa-miR-520b-3p
- hsa-miR-520c-3p
- hsa-miR-520d-3p
- hsa-miR-520e-3p
- hsa-miR-548a-5p
- hsa-miR-548ab
- hsa-miR-548ad-5p
- hsa-miR-548ae-5p
- hsa-miR-548ak
- hsa-miR-548am-5p
- hsa-miR-548ap-5p
- hsa-miR-548aq-5p
- hsa-miR-548ar-5p
- hsa-miR-548as-5p
- hsa-miR-548au-5p
- hsa-miR-548av-5p
- hsa-miR-548ay-5p
- hsa-miR-548b-5p
- hsa-miR-548bb-5p
- hsa-miR-548c-5p
- hsa-miR-548d-5p
- hsa-miR-548h-5p
- hsa-miR-548i
- hsa-miR-548j-5p
- hsa-miR-548k
- hsa-miR-548l
- hsa-miR-548o-5p
- hsa-miR-548w
- hsa-miR-548y
- hsa-miR-556-3p
- hsa-miR-559
- hsa-miR-5590-3p
- hsa-miR-5692b
- hsa-miR-5692c
- hsa-miR-6504-3p
- hsa-miR-6847-3p
- hsa-miR-8054
- hsa-miR-936

microRNA set: ethanolamine kinase activity (GO:0004305)
